Organism: Homo sapiens
Source: ChEA3 tissue library, skin
Content: genes co-expressed with the factor in samples of this tissue

Co-expressed genes (300):
RPL21P11, IFITM2, EEF1A1P8, FAM114A1, LYL1, LILRA2, SEC22B, RP11-288E14.2, SPCS2P4, FTLP3, CTTN, EEF1A1P28, TWSG1, FTLP2, RP11-553P9.1, EEF1GP1, RP11-19J5.1, NR1I3, ARID5B, SKP1, FAM171B, RP11-111F16.2, RPL15P18, RPL3P7, RP11-611O2.3,
DPYSL2, GTF2A2, PSG10P, CTD-2063L20.1, CAPZA1, RP11-234B24.6, RP11-247I13.3, ANXA2P3, THRAP3, SLC22A11, TMEM263, RP11-439L8.2, RP11-229P13.2, RP11-64K7.1, ACTG1P11, ACTG1P2, RND3, CALU, SAR1A, FTLP5, BICC1, NRIP3, RP11-153I24.5, AC018738.2, ANXA2P2,
AK6, FNIP1, C1GALT1C1, DAMA-236L13.20, RP11-466F5.6, ZDHHC8BP, RPL3P1, CYP3A43, SIGLEC11, TMEM35B, ACOXL, CNP, RBMS3, RP11-778D9.4, MDH1, MKRN9P, EEF1A1P14, EEF1A1P22, RP11-566K19.12, MTND4P30, NDUFV2P1, CHURC1-FNTB, USP9YP3, HSP90AA6P, PRXL2C,
PIP4K2A, RP11-977G19.10, ANXA2P1, NOL8, RPL7P38, EEF1A1P29, HPF1, FKBP1C, PSMA3, SVBP, IFT25, ZMYM5, CD300LD, DMBT1L1, AC067945.3, NANOGP1, BEX3, C6orf62, RPL7P47, SERPINB6, EEF1A1P38, PSME2P2, MTCO3P21, GAPDHP28, NOS2P3,
AC007899.3, ACTBP1, PDXDC2P, TSPYL1, FOXL2NB, PRSS40A, RP11-745O10.4, RP11-267J23.1, PRDX3, POLN, AC156455.2, LRRC56, GTF3C6, RPL21P7, RP11-33I11.3, RPS16P9, EEF1A1P19, RP11-79P5.10, RPL7P6, FTL, CCDC28B, PSMA5, GLRXP3, RP11-169K16.8, RP11-106M7.4,
YIPF5, CFAP97D1, GAPDHP38, TAF9, LSM12, RPL15P2, EEF1A1P2, PTEN, CIBAR1, EEF1A1P9, SDHD, RP11-9D8.1, SRP14, RP11-809N15.3, DFFA, HSPE1-MOB4, PIGBOS1, SVOP, RP11-378G13.2, OTUD6A, ADRA1A, RP11-208P4.1, CTC-543D15.1, SH2D6, RP11-85G20.2,
RP11-488L18.1, SLC25A41, RPS18P13, ARF4, ZG16, CAMK2D, MDS2, NECAB1, C2orf68, RP11-49K24.6, ACTG1P9, IAPP, RP11-500M8.7, RPSAP53, RWDD2B, SLC16A4, WASHC3, ARHGAP42P4, RP11-100N21.1, ZNF222, SGCB, TMSB4XP4, IFT20, EEF1A1P25, GAPDHP73,
GAPDHP72, TMPRSS11BNL, VAMP5, AC079834.1, NDUFB6, ACTR10, RPL7P50, RAP2B, TOR1AIP2, RP1-72A23.3, S1PR2, RP11-175P19.2, CNEP1R1, RPL3P3, NDUFA6, BSND, SRSF6, SLC25A5P1, BAG2, MPV17, EEF1A1P33, HSPD1P16, RP11-722G7.1, TTC39C, RPL21P129,
BOLL, MARCKSL1P2, RPL7P37, PDCD6IPP2, CSTL1, GS1-124K5.2, SYNJ2BP, RNASEK-C17orf49, RP5-988G15.1, STAT2, RPL7P33, TAPBP, RPS3AP49, RPL5P17, SCN11A, RPL7P23, CAV1, CCDC62, WASHC2EP, RPL3P9, METTL5, CDC42BPA, MIER1, IAH1, AC005176.2,
GLT8D2, ZNF486, CFAP36, RP11-69L16.5, REXO2, EEF1A1P42, NPM1P48, STARD3NL, EXOC3L2, PHACTR2, MARCKS, LYRM2, PARK7, SEC31A, CYP8B1, AQP6, RPS6P20, DNAJC22, TMEM126A, NPM1P33, HNRNPA1P2, GAPDHP65, TLK1, STRN3, EEF1AKMT3,
SPATA31C1, RP11-762I7.5, ECI2, LRTM1, NLRP12, CHP1, SUGT1P3, RP11-12M9.4, CAGE1, AC063976.7, DCAF4, KCTD19, RP11-665C16.9, RP11-113D6.10, LGSN, GAPDHP71, SIGLEC8, OSTC, RP4-633I8.3, RP11-483G21.3, DNAJC3, TMEM33, SIM2, AC110926.4, PAFAH1B2,
COPB1, EIF2S3, RP13-585F24.1, CTD-2192J16.17, ACTBP11, CIROZ, SRPRB, NBPF2P, CTD-2547L16.3, RPL3P12, ADAMTS7P4, ANXA5, CNBD2, EIF5AP2, MORN2, KCNK3, PXK, GPX8, RP11-57G10.1, COPB2, EIF4A1P4, IYD, LY96, RPL3P8, CACYBPP2

Transcription factor: ZNF221 (zinc finger protein 221)
